# heart aneurysm

Organism: Homo sapiens
Source: Harmonizome dataset DISEASES Text-mining Gene-Disease Association Evidence Scores
Set type: disease
Association: gene-disease associations from automated text-mining of biomedical literature
Measurement: association by text-mining

Genes (37):
GFM1, FDPS, PIK3C2A, IDH2, IDH1, PPBP, MB, LDB3, PTCRA, CLMP, DOCK8, CCL4L2, CCL4L1, F2, IFNAR2, TBX1, NCOA1, MN1, RAF1, TYK2, MICA, CCL4, TFPI, PKD1, IL6,
CCL2, GZMB, F3, RETN, CRP, PRF1, TNFRSF1A, PLAT, MMP9, MMP3, THBD, F7
